open rectifier potassium channel activity (GO:0005252)
Mus musculus, miEAA, GO Annotations indirect mature

microRNAs (7):
- mmu-miR-185-5p
- mmu-miR-1943-5p
- mmu-miR-3473a
- mmu-miR-684
- mmu-miR-882
- mmu-miR-883a-3p
- mmu-miR-883b-3p
